Organism: Caenorhabditis elegans
Source: WormEnrichr library GO Biological Process AutoRIF Predicted zscore
Set type: genes predicted for the term from their co-expression with genes already linked to it

Genes (200):
afd-1, agr-1, aqp-2, arrd-4, atf-2, atf-6, B0228.6, B0250.12, bath-9, baz-2, bed-2, C05A9.2, C05D9.7, C05E11.3, C06B8.7, C08F1.11, C16H3.3, C17H11.6, C40A11.6, C44H9.7, C45B11.6, C56E6.2, cam-1, cbp-1, cdc-25.2,
cdh-9, ced-11, ceh-20, ceh-27, ceh-30, ceh-34, ceh-37, ceh-58, ceh-6, cest-17, cey-1, cfz-2, chd-7, chts-1, cnt-2, coh-1, col-121, cpg-24, crb-1, cst-1, cutl-2, cutl-28, cwn-2, daf-19, ddr-1,
ddr-2, dex-1, dgn-1, din-1, dlg-1, dpy-17, dpy-27, dsh-1, dyf-7, ebax-1, EEED8.2, egl-27, egl-30, egl-46, ergi-1, eya-1, F07H5.13, F11D5.1, F14B4.1, F20C5.6, F33E2.5, F35D2.3, F38B6.6, F47G4.4, F52G3.1,
F53B3.5, F57A8.1, F57G12.1, F58H1.5, F59B2.8, F59C12.3, faxc-1, fbxc-40, fbxc-51, fkb-7, flcn-1, ftt-2, gei-4, gldi-4, gogo-1, grdn-1, ham-2, hbl-1, hlh-14, hmg-1.2, hmp-1, hpk-1, hst-3.2, ifa-3, igcm-3,
igcm-4, ina-1, inx-3, irx-1, jmjd-3.1, K01A2.3, K04B12.2, K09F5.6, K10C3.4, kal-1, ldb-1, let-526, let-60, lgl-1, lin-17, lin-66, lrch-1, lron-11, M01B2.10, M03D4.4, mab-20, mbk-2, mec-8, mel-11, mig-10,
mig-13, miz-1, mnp-1, nab-1, ncam-1, ncx-3, nhr-127, nhr-46, nlr-1, nra-3, nsy-1, nsy-4, osg-1, pat-9, pha-4, plx-2, pqn-53, pros-1, ptp-3, pxd-1, R02D5.1, R03H10.2, R148.5, rabr-1, rga-2,
rhgf-2, rho-1, sax-3, scd-1, scpl-3, sdn-1, set-19, skr-21, smp-1, somi-1, sox-2, spc-1, spig-12, sto-1, sup-12, sup-37, syd-2, syd-9, syg-2, sym-2, T02E9.5, T09B4.5, T26C12.3, tbx-2, tlp-1,
toca-1, tol-1, tsp-17, tsp-21, ttx-1, ttyh-1, twf-2, unc-115, unc-130, unc-62, unc-84, vab-23, vab-3, W03G11.4, W04A8.4, Y119C1B.10, Y49A10A.2, Y55D5A.1, Y65A5A.1, zag-1, zfp-1, zig-10, ZK287.1, ZK484.3, ZK512.1

Gene set: epithelial cell differentiation (GO:0030855)
